Organism: Homo sapiens
Source: Gene Ontology annotations
Aspect: biological process
Evidence codes: IBA biological aspect of ancestor; IDA direct assay; IEA electronic annotation; IMP mutant phenotype; ISS sequence or structural similarity; NAS non-traceable author statement; TAS traceable author statement

Genes annotated directly (20):
- ACER2 (alkaline ceramidase 2): involved in, IDA PMID:18945876
- ADAM15 (ADAM metallopeptidase domain 15): involved in, IMP (has input integrin alphav-beta3 complex; has input VTN) PMID:22505472
- AJAP1 (adherens junctions associated protein 1): involved in, IDA PMID:16410724
- CASK (calcium/calmodulin dependent serine protein kinase): involved in, IMP PMID:18664494
- CDKN2A (cyclin dependent kinase inhibitor 2A): involved in, IMP PMID:10205165
- GDPD2 (glycerophosphodiester phosphodiesterase domain containing 2): involved in, IDA PMID:28849762
- HOXA7 (homeobox A7): involved in, IDA PMID:14704364
- JAG1 (jagged canonical Notch ligand 1): involved in, IDA PMID:11549580
- MAP4K4 (mitogen-activated protein kinase kinase kinase kinase 4): involved in, NAS (occurs in keratinocyte) PMID:25490267
- MIR192 (microRNA 192): involved in, IDA PMID:26506238
- MIR29C (microRNA 29c): acts upstream of, IDA PMID:23936390
- MIR939 (microRNA 939): involved in, IDA (occurs in endothelial cell of umbilical vein) PMID:28115160
- MYOC (myocilin): involved in, IDA PMID:17984096
- NEXMIF (neurite extension and migration factor): involved in, IBA
- NF2 (NF2, moesin-ezrin-radixin like (MERLIN) tumor suppressor): involved in, TAS PMID:17210637
- PLET1 (placenta expressed transcript 1): involved in, ISS; IBA
- POSTN (periostin): involved in, IEA
- RASA1 (RAS p21 protein activator 1): involved in, IDA PMID:8344248
- SEMA3E (semaphorin 3E): involved in, ISS; IEA
- THBS1 (thrombospondin 1): acts upstream of or within, IDA PMID:16150726 | involved in, IDA PMID:17416590

Further genes annotated to more specific terms (22):
- ACVRL1 (activin A receptor like type 1)
- APOD (apolipoprotein D)
- ARHGAP6 (Rho GTPase activating protein 6)
- CAPN2 (calpain 2)
- CLASP2 (cytoplasmic linker associated protein 2)
- CORO1C (coronin 1C)
- CUL5 (cullin 5)
- DLC1 (DLC1 Rho GTPase activating protein)
- DMTN (dematin actin binding protein)
- DUSP22 (dual specificity phosphatase 22)
- FAM107A (family with sequence similarity 107 member A)
- ITGB1BP1 (integrin subunit beta 1 binding protein 1)
- MIR92A1 (microRNA 92a-1)
- MMP12 (matrix metallopeptidase 12)
- MMP14 (matrix metallopeptidase 14)
- PHLDB2 (pleckstrin homology like domain family B member 2)
- PTEN (phosphatase and tensin homolog)
- RAB40C (RAB40C, member RAS oncogene family)
- RCC2 (regulator of chromosome condensation 2)
- RNF7 (ring finger protein 7)
- SERPINE1 (serpin family E member 1)
- SRC (SRC proto-oncogene, non-receptor tyrosine kinase)

GO term: negative regulation of cell-matrix adhesion
Any process that stops, prevents, or reduces the rate or extent of cell adhesion to the extracellular matrix.
Identifier: GO:0001953
Synonyms: down regulation of cell-matrix adhesion; down-regulation of cell-matrix adhesion; downregulation of cell-matrix adhesion
Parent terms: is a regulation of cell-matrix adhesion; is a negative regulation of cell-substrate adhesion
Regulates: negatively regulates cell-matrix adhesion
Child terms with annotated genes: negative regulation of focal adhesion assembly (20); negative regulation of endothelial cell-matrix adhesion (2); negative regulation of smooth muscle cell-matrix adhesion (2)
